Organism: Rattus norvegicus
Source: Reactome, Enrichment Map gene sets
Note: members projected from human orthologs

Genes (3):
Csnk1a1, Grk2, Smo

Pathway: Activation of SMO
Identifier: R-RNO-5635838.1
